Organism: Mus musculus
Source: MSigDB 2026.2.Mm, GO molecular function

Members (8):
Coq5, Nop2, Nsun2, Nsun4, Nsun5, Nsun6, Trmt2a, Trmt2b

Set: GOMF_C_METHYLTRANSFERASE_ACTIVITY
C-methyltransferase activity
Exact source: GO:0008169
